Organism: Homo sapiens
Source: miEAA, GO Annotations indirect mature

microRNAs (142):
hsa-miR-1236-3p, hsa-miR-1238-3p, hsa-miR-124-3p, hsa-miR-1262, hsa-miR-1277-5p, hsa-miR-130a-3p, hsa-miR-130b-3p, hsa-miR-135a-5p, hsa-miR-146a-3p, hsa-miR-16-5p, hsa-miR-181c-5p, hsa-miR-183-3p, hsa-miR-184, hsa-miR-18a-3p, hsa-miR-190a-3p, hsa-miR-1915-5p, hsa-miR-192-5p, hsa-miR-200a-5p, hsa-miR-200b-5p, hsa-miR-203a-3p, hsa-miR-205-5p, hsa-miR-2110, hsa-miR-215-5p, hsa-miR-219a-2-3p, hsa-miR-219b-3p,
hsa-miR-2355-5p, hsa-miR-23b-3p, hsa-miR-24-3p, hsa-miR-25-3p, hsa-miR-301a-3p, hsa-miR-301a-5p, hsa-miR-301b-3p, hsa-miR-301b-5p, hsa-miR-31-5p, hsa-miR-3129-3p, hsa-miR-3150a-3p, hsa-miR-3157-5p, hsa-miR-3191-3p, hsa-miR-32-5p, hsa-miR-335-5p, hsa-miR-33a-5p, hsa-miR-33b-5p, hsa-miR-34a-5p, hsa-miR-3620-3p, hsa-miR-363-3p, hsa-miR-365a-3p, hsa-miR-365b-3p, hsa-miR-3665, hsa-miR-3666, hsa-miR-367-3p,
hsa-miR-3675-3p, hsa-miR-375-3p, hsa-miR-376a-3p, hsa-miR-376b-3p, hsa-miR-3921, hsa-miR-3925-3p, hsa-miR-3927-5p, hsa-miR-3976, hsa-miR-4271, hsa-miR-4279, hsa-miR-4286, hsa-miR-4295, hsa-miR-431-5p, hsa-miR-4502, hsa-miR-450a-2-3p, hsa-miR-4514, hsa-miR-451b, hsa-miR-4534, hsa-miR-454-3p, hsa-miR-455-3p, hsa-miR-4635, hsa-miR-4653-3p, hsa-miR-4653-5p, hsa-miR-4667-3p, hsa-miR-4671-3p,
hsa-miR-4691-3p, hsa-miR-4692, hsa-miR-4701-3p, hsa-miR-4703-3p, hsa-miR-4712-5p, hsa-miR-4725-3p, hsa-miR-4736, hsa-miR-4793-3p, hsa-miR-500a-3p, hsa-miR-5011-5p, hsa-miR-502-5p, hsa-miR-508-5p, hsa-miR-513b-3p, hsa-miR-515-5p, hsa-miR-517a-3p, hsa-miR-517c-3p, hsa-miR-519e-5p, hsa-miR-542-3p, hsa-miR-5571-5p, hsa-miR-5583-5p, hsa-miR-5694, hsa-miR-600, hsa-miR-610, hsa-miR-629-3p, hsa-miR-6499-3p,
hsa-miR-6512-3p, hsa-miR-6513-3p, hsa-miR-6514-5p, hsa-miR-6516-5p, hsa-miR-660-3p, hsa-miR-661, hsa-miR-670-3p, hsa-miR-6716-5p, hsa-miR-6720-5p, hsa-miR-6736-5p, hsa-miR-6742-3p, hsa-miR-6749-3p, hsa-miR-675-5p, hsa-miR-6758-5p, hsa-miR-6763-5p, hsa-miR-6776-5p, hsa-miR-6780a-3p, hsa-miR-6780b-5p, hsa-miR-6787-3p, hsa-miR-6795-3p, hsa-miR-6808-5p, hsa-miR-6810-5p, hsa-miR-6826-3p, hsa-miR-6841-3p, hsa-miR-6849-3p,
hsa-miR-6856-5p, hsa-miR-6857-5p, hsa-miR-6881-3p, hsa-miR-6887-3p, hsa-miR-6893-5p, hsa-miR-7-5p, hsa-miR-766-3p, hsa-miR-767-5p, hsa-miR-770-5p, hsa-miR-7703, hsa-miR-8082, hsa-miR-877-3p, hsa-miR-877-5p, hsa-miR-92a-3p, hsa-miR-92b-3p, hsa-miR-92b-5p, hsa-miR-940

microRNA set: bone resorption (GO:0045453)
